MDAMB453
Homo sapiens, Harmonizome dataset CCLE Cell Line Gene CNV Profiles

Set type: cell line
Association: gene-cell line associations by copy number variation of gene across cell lines
Measurement: copy number variation by microarray

High copy number (1223):
NEDD4, PYGO1, PRTG, AXIN2, CEP112, JPT1, GGA3, MRPS7, OTOP3, OTOP2, CDR2L, NUP85, ATP5PD, FADS6, KCTD2, LOC100287042, MIF4GD, NT5C, MRPL58, USH1G, SLC16A5, SLC25A19, SUMO2, HID1, ARMC7,
GRAMD4, LUZP2, CERK, MIR4735, PKDREJ, GTSE1-DT, TRMU, GTSE1, TTC38, CELSR1, TUSC1, GOLGA8T, LHX9, C1orf53, PTPRC, TBC1D22A, ARSG, MIR635, FAM20A, SLC16A6, WIPI1, ABCA10, PRKAR1A, MIR4524B, MIR4524A,
ABCA6, ABCA9, ABCA8, CRB1, ZBTB41, MAP2K6, SPTY2D1, MRGPRX3, SAA3P, TSG101, MISFA, LDHAL6A, TMEM86A, UEVLD, SAA1, LDHC, GTF2H1, MRGPRX4, LOC494141, SAA2-SAA4, SAA4, SAA2, HPS5, LDHA, ATP6V1G3,
KCNT2, MIR181B1, MIR181A1, TOM1L1, COX11, ABCA5, APOH, STXBP4, HLF, F13B, ASPM, DENND1B, HSD11B1, G0S2, UTP25, MIR4260, PSMD12, RGS2, CACNG1, CAMK1G, LAMB3, HELZ, CFHR3, MIR1278, GLRX2,
SAAL1, IGSF22, RGS13, BRIP1, RGS1, NEK7, TRAF3IP3, IRF6, C1orf74, NOL11, SNORA38B, UNC93B1, AMZ2, LOC440461, KPNA2, LINC00674, MIR634, CR2, PLXNA2, CR1, CR1L, CACNG5, LOC729683, LIMD2, STRADA,
RO60, UCHL5, LOC400620, RPL38, TTYH2, MGC16275, DNAI2, CD300C, CD300E, GPR142, BTBD17, KIF19, GPRC5C, RPS10P7, RGS21, NAT9, RAB37, MIR3615, NHERF1, CD300LF, MIR602, EHMT1, ENTPD8, NSMF, NOXA1,
MIR3678, GRB2, CD300LD-AS1, CD300LD, ZNF281, RAB40B, FN3K, FN3KRP, TBCD, ZNF750, DDX59, KIF14, MIR205HG, MIR205, LRRC37A3, XRN2, GRIN2C, FDXR, MIR1231, MIR5191, NAV1, PAK2, CEP19, SENP5, PIGX,
MELTF-AS1, CD46, MIR29C, MIR29B2, LOC148696, CD34, BPTF, C17orf58, IL24, MAPKAPK2, CD55, DYRK3, IL20, IL19, IL10, RASSF5, CACNG4, PITPNC1, GH2, TCAM1P, GH1, FTSJ3, PSMC5, CSH2, CCDC47,
MAP3K3, PRR29, ICAM2, DDX42, SMARCD2, CD79B, CSH1, MELTF, RGS18, LINC00469, SLC38A12, CD300LB, CD300A, ZMYND19, ARRDC1-AS1, ARRDC1, CFHR5, TUBBP5, NCBP2, GPR37L1, NCBP2AS2, PIGZ, CCNQP1, LINC00862, ELF3,
CSRP1, LMOD1, IPO9, SHISA4, TIMM17A, TNNT2, PHLDA3, LAD1, TNNI1, EFCAB3, QTGAL, GNA13, AMZ2P1, B3GALT2, CFHR2, DPH7, MRPL41, ONECUT1, C1orf116, PIGR, FCAMR, FCMR, C4BPA, C4BPB, PFKFB2,
YOD1, NRROS, PCYT1A, LINC00885, TM4SF19, DYNLT2B, TM4SF19-DYNLT2B, SLC51A, RNF168, UBXN7, ZDHHC19, SMCO1, WDR53, MIR181A1HG, PTPN7, ARL8A, CSHL1, ERN1, SNORD104, SNORA50C, MYO15B, LLGL2, TMEM94, TSEN54, CASKIN2,
LEMD1-AS1, SLC60A1, MIR135B, CDK18, LEMD1, LOC284578, MILR1, MIR5047, DDX5, MIR3064, POLG2, SCN4A, IGFN1, TMEM9, EIF2D, UBE2T, SRGAP2, RNPEP, KLHDC8A, PTPRVP, NR5A2, NRARP, METRNL, METTL2A, PLEKHM1P1,
C9orf163, INPP5E, SEC16A, ADORA1, KDM5B, CYB5R1, LRRC26, MIR3621, BTG2, BTG2-DT, PCAT6, MYOG, ADIPOR1, ANAPC2, RNF208, TMEM203, NDOR1, CIMIP2A, RNF224, SLC34A3, CYSRT1, TUBB4B, TPRN, SSNA1, CHIT1,
CHI3L1, PPFIA4, TMEM183A, PNPLA7, MIR610, KIF18A, RGS9, ELK4, SLC45A3, NUCKS1, SLC41A1, RAB29, PM20D1, SLC26A9, LOC284581, METTL15, ZBED6, FMOD, OPTC, RUMY1, AVPR1B, PRELP, SNORA77, LAX1, LINC00260,
ATP2B4, TEX2, IKBKE, EDF1, MAMDC4, PHPT1, PECAM1, CEP95, ARHGAP27P1, TNK2, SNRPE, SDK2, ZC3H11A, ASCL5, CACNA1S, KIF21B, LOC148709, MGAT4EP, RABIF, LRRN2, NUAK2, PRKCA, PPP1R12B, LINC00628, ETNK2,
REN, KISS1, GOLT1A, PKP1, SOX13, MDM4, PIK3C2B, PPP1R15B, STPG3-AS1, STPG3, NELFB, TOR4A, LINC00303, TRAF2, MIR4479, C8G, LCN12, FBXW5, LCNL1, CLIC3, PTGDS, PAXX, NFASC, CNTN2, TMEM81,
DSTYK, RBBP5, TMCC2, CTSE, AJM1, MIR4292, SMURF2, INAVA, GPR25, CAMSAP2, LGR6, MAN1B1, DPP7, GRIN1, TMLHE, CLIC2, LCN8, MTCP1, DKC1, CMC4, IKBKG, GAB3, RAB39B, FUNDC2, SNORA36A,
CTAG2, G6PD, FAM3A, BRCC3, MIR664B, SNORA56, KLHL12, ENTPD2, MAN1B1-DT, LINC02908, FUT7, UAP1L1, NPDC1, ABCA2, SAPCD2, EMD, FLNA, CCDC183, CCDC183-AS1, TMEM141, LCN15, RABL6, LRP1B, CFHR4, MIR4673,
GREM2, DIPK1B, SNHG7, LOC100128593, LCN6, SNORA17A, SNORA17B, LCN10, TEX28, OPN1MW, OPN1LW, MPP1, SMIM9, OPN1MW2, SNORA70, TKTL1, RPL10, F8, MYBPH, RHEX, FMN2, CACNA1B, BCAS3, SLC10A3, DNASE1L1,
TAFAZZIN, MIR4674, AGPAT2, EGFL7, MIR126, MECP2, PCTP, OR2T27, DISC2, SERTAD4-AS1, SERTAD4, SYT14, MAP10, NTPCR, SIPA1L2, SLC35B1, TAF5L, URB2, ABCB10, TAC4, KAT7, FLJ45513, EGLN1, UBL4A, LAGE3,
PLXNA3, GDI1, FAM50A, ATP6AP1, OR14I1, VBP1, TMEM100, TSNAX, MIR4742, CNIH3, EXOC8, SPRTN, LINC02915, MAP3K21, LPGAT1, KCNH1, TRIM9, CFHR1, RD3, LINC00467, TRAF5, NEK2, SLC30A1, RCOR3, H3-3A,
EIF4A3, GAA, FAM117A, ACTA1, NUP133, SPHAR, RPS7P5, DISP1, EEF1DP3, MIR4427, KCNK1, RAB4A, PLEKHA6, RNF187, SNRPD2P2, ZNF692, ZNF672, MIR3124, SH3BP5L, PGBD2, JMJD7, FBXO28, PLA2G4B, JMJD7-PLA2G4B, TP53BP2,
MIR570, TSLIG3B, MIR3123, SPRED1, RASGRP1, LINC02694, PGBD5, H2BC26, H2AC25, MIR4666A, LINC00582, SDE2, LEFTY2, HLX, MTARC1, FBXO45, MIR664A, SNORA36B, MIR215, MIR194-1, IARS2, RAB3GAP2, AURKAP1, CCDC185, TLR5,
SUSD4, SDHAP2, ACBD3, LBR, TMEM63A, MIXL1, WDR26, CNIH4, TTC13, ARV1, MIR1182, FAM89A, FSAF1, MIR320B2, GNPAT, LOC149373, LINC02817, NSL1, TATDN3, FLVCR1-DT, FLVCR1, ANGEL2, VASH2, MIR1537, DUSP10,
LRIG1, PRDM16, FH, INTS7, CAPN8, DEGS1, SRP9, PCNX2, DUSP5P1, RHOU, LYPD8, PLA2G4D, UBE3A, BATF3, NENF, SNORA16B, EHD4, GARIN4, MIR4310, SLC7A5P1, MAPKBP1, CAPN9, MIR3122, SPN, QPRT,
PLA2G4E, LEFTY1, PYCR2, CDC27, PACC1, STUM, TENM1, SMYD2, PARP1, TRIM17, H3-4, AGT, RPS6KC1, SLC35F3, BPNT1, C1orf115, TRIM11, SLC30A10, EPRS1, RNU5F-1, ERO1B, JMJD4, ZNF847P, LOC100130093, WNT9A,
MIR5008, SNAP47, GJC2, PRSS38, IBA57, GUK1, C1orf35, MIR3620, MRPL55, WNT3A, ARF1, ZNF678, NID1, GPR137B, NVL, YY1AP1, ZP4, LOC100130331, LGALS8-AS1, MARK1, KNSTRN, LINC00538, PROX1, PHGR1, DISP2,
MRPL42P5, LIN9, TRIM67, RPUSD2, HERC2, COG2, GPR176, CCDC9B, ANKRD63, SRP14, GALNT2, EIF2AK4, ATF3, DLG1, MTARC2, HHIPL2, TAF1A, GGPS1, B3GALNT2, TBCE, GNG4, PSEN2, TMCO5A, ITPKA, LINC01139,
HHAT, DTL, MIR4671, CAPN2, CCSER2, PTCHD1-AS, LTK, TYRO3, GABRA5, ADAM3A, CHRM3, PPP2R5A, MIR626, C16orf54, MGA, CHML, OPN3, C1orf198, TLCD3B, FIMP1, ALDOA, SPTBN5, DOC2A, HIRIP3, INO80E,
TAOK2, TMEM219, ZG16, KIF22, MAZ, PRRT2, MIR627, CENPF, TMEM87A, LYPLAL1, HEATR1, IVD, CHST14, BAHD1, KCTD3, LYST, LOC613037, CORO1A, MIR3941, PLEKHA1, ARMS2, OIP5, OIP5-AS1, CHP1, BROX,
FAM177B, MIA3, AIDA, PAK6-AS1, PAK6, BUB1B, NDUFAF1, NUSAP1, BMF, PLCB2, OCA2, TFRC, EXD1, LYPLAL1-AS1, TGFB2-AS1, CBX4, GPATCH2, LOC730183, COQ8A, RTF1, CDC42BPA, KMO, TGFB2, UGT2B28, HAUS2,
LRRC57, ACTN2, UBR1, CDAN1, MIR4715, TTBK2, CCSAP, RPAP1, ITPKB, CDIPTOSP, CDIPT, PAGR1, MVP, SEZ6L2, ASPHD1, GDPD3, MAPK3, YPEL3, TBX6, PPP4C, KCTD13, GANC, CAPN3, VPS39, MTR,
PLA2G4F, THBS1, MIR378F, CNR2, LGALS8, RRP15, RRN3P2, NFATC2IP, MIR4517, EDARADD, HTRA1, PTPN4, SRP14-DT, LINC00210, FBRS, SNORA30, SRCAP, CCDC40, LRRC3C, TGM5, TGM7, ZSCAN29, EPB42, LCMT2, MAPDA,
CCNDBP1, TMEM62, SNAP23, ZNF106, ATP10A, STARD9, COA6, TUFM, MIR4721, GABRB3, CSNK1A1P1, TUBGCP4, PTPN14, MIR4753, LINC00929, CD19, RABEP2, KCNJ2, KCNJ2-AS1, SMG1P5, ENAH, DLX3, DLX4, TEX9, SPNS1,
LAT, OBSCN, FAM86C1P, TARBP1, MNS1, BLOC1S6, RGS7, ZBTB18, DESI2, ORMDL3, ELL3, SPATA45, DNAH14, ZNF280D, ATXN2L, KNL1, KATNBL1, LOC145845, FSIP1, EIF3J, EIF3J-DT, KIAA0825, LINC01354, CTDSPL2, MIR4510,
TP53BP1, ARID4B, GJD2, LINC01347, MIR211, CD2BP2, MTMR10, DPH6-DT, RAD51-AS1, MUC20, FAN1, SERF2, MIR1282, SERINC4, HYPK, MFAP1, SERF2-C15ORF63, GCHFR, RMDN3, DNAJC17, C15orf62, KCNJ16, SRSF10, PNRC2, DUOX1,
DUOXA1, DUOXA2, CCDC32, ADSS2, SHF, RFX7, ZFYVE19, KLF13, LOC283710, ZNF785, ZNF764, ZNF688, ZNF689, MIR147B, COXFA4L3, SLC30A4, HMGN2P46, MAP1LC3C, TRPM1, SPAG9, CCDC59, PDIA3, NACA2, LOC145783, PTRH2,
EMC7, PGBD4, USH2A, MEIS2, TERB2, AVEN, GOLM2, MAP1A, LPCAT4, NUTM1, NOP10, EMC4, CHRM5, PATL2, ANKRD40, LUC7L3, ABCC3, SLC12A6, B2M, SLC28A2, SPG11, WFIKKN2, PIN4P1, EXO1, RAD51,
TBC1D16, WDR76, HERC2P10, LOC100128714, PPP1R14D, GATM, AFG2B, TMCO5B, OTUD7A, MIR4300, SPMIP3, LINC01132, IRF2BP2, LINC00184, MIR4677, UBALD2, MIR3942, CATSPERE, SPPL2C, SPHK1, CATSPER2P1, METTL25, GSDMB, CLTC, RABL2B,
ANP32AP1, SH2B1, LOC100289092, ATP2A1, DCTPP1, SEPHS2, ZNF770, AQR, CDIN1, PLD5, TRIM69, TOB1-AS1, TOB1, ACTC1, TBC1D10B, KCNK2, SQOR, ZACN, EXOC7, ZNF747, ZNF768, GREM1, RHOV, MIR708, INO80,
MIR5579, MIR1252, RNF157-AS1, PRPSAP1, QRICH2, DLL4, SDHAP1, HNRNPU, COX20, PAWR, KIF26B, LOC339529, SEPTIN1, MYL11, ZNF771, DRC8, AANAT, FRMD5, CCDC81, OR5M9, OR5M3, MIR4518, PTPN5, GOLGA8B, FOXJ1,
ARB2A, ITGAL, GALR2, SPINT1, TCF12, FOXRED2, TXN2, TBC1D3P2, PRR14, INTS2, VPS18, OR2T5, OR8U3, GABRG3, CHAC1, RNF157, ZNF669, LINC02897, ZNF670, ST6GALNAC1, SNORD1A, SNORD1B, ST6GALNAC2, RPS6KB1, ZNF48,
PRCD, CYGB, SNORD1C, SNHG16, UBE2O, ESRRG, SDCCAG8, OR8J1, OR8K1, EIF3D, OR8U1, SCG5, RHBDF2, OR2L5, OR2L1P, OR2B11, NLRP3, MED13, ZNF496, VN1R5, OR2AK2, OR2C3, GCSAML-AS1, OR2G3, OR2W5,
GCSAML, OR2G2, ZPBP2, RPL23AP82, RFPL2, SLC5A4, YWHAH, CRHR1, YWHAH-AS1, LOC255654, FBXO7, OR8H1, OR8K3, SRP68, TIMP3, LINC01341, MIR3916, DRG1, EIF4ENIF1, PPP1R12A, CACNG2, DUOX2, COPS2, NDUFAF4P1, MIR4716,
FMN1, AP1B1P1, SLC5A1, TRIM58, OR1C1, OR11L1, OR2W3, OR14A16, ZNF695, OR6F1, OR13G1, OR2L2, OR2L3, RFPL3S, RFPL3, RTCB, LOC339666, OR2M5, OR2M2, OR2M4, OR2M3, OR2T33, OR2M7, OR14C36, OR2T12,
BPIFC, OR2M1P, OR2T4, OR5T1, KRTAP5-8, KRTAP5-7, VMP1, OR5T3, PPIP5K1, ACR, SSTR3, IL2RB, C1QTNF6, APOL2, TMPRSS6, PIK3IP1, PATZ1, MIR3909, TOM1, HMGXB4, APOL3, HMOX1, TFB2M, SCCPDH, OR2G6,
ZNF670-ZNF695, SYT1, ZNF124, SECISBP2L, DPH6, IFT27, OR2T8, OR2L8, PVALB, OR2T3, RAC2, RNF217-AS1, MIOX, ADM2, SBF1, SPATA17, LMF2, NCAPH2, TENM4, LOC606724, SLX1A-SULT1A3, SLX1A, SLX1B, LOC388242, BOLA2,
LOC613038, SULT1A4, SULT1A3, BOLA2B, SLX1B-SULT1A4, OR2T6, ARSA, PISD, KRTAP5-10, KRTAP5-11, KRTAP5-9, MIR21, EPHX1, NADSYN1, OR2T1, NGFR, PHB1, APOL4, SLC12A1, RNU6-16P, RASD2, CSF2RB, NCF4, FBN1, APOL5,
MB, ZNF652, PPP6R2, CNST, RNF146, ECHDC1, APOL1, RSPO3, HDDC2, AHCTF1, CENPW, DHCR7, LL22NC01-81G9.3, GOLGA6L7, CIMIP4, TST, MPST, KCTD17, SHANK3, CTXN2, SCO2, RNF217, PRR14L

Low copy number (1494):
RBMXL3, KRT12, LYPD6, CYP4A22, LMO1, LINC00853, FAM169BP, ZNF439, NR2E3, ADPGK-AS1, HCN4, LOC283731, ISLR2, ISLR, STRA6, HIGD2B, MIR630, GOLGA6B, BBS4, EDC3, GOLGA6A, CYP1A1, CLK3, REC114, TBC1D21,
INSYN1, CD276, LOXL1-AS1, FAM219B, MPI, STOML1, PPCDC, COX5A, RPP25, GRAMD2A, NEIL1, MIR631, MAN2C1, GOLGA6D, GOLGA6C, MIR4313, CIMAP1C, PRMT2IP, DNM1P35, COMMD4, SNX33, CSPG4, IMP3, SNUPN, FBXO22-AS1, FBXO22,
UBE2Q2, LOC729739, CYP11A1, MTVR2, MIR3614, COIL, RNF126P1, TRIM25, MTMR4, SEPTIN4, MIR4729, SCPEP1, AKAP1, SMG8, RAD51C, GDPD1, MIR301A, PRR11, MIR454, SKA2, PPM1E, LARP6, THAP10, GMPS, ARID3B,
PTPN9, CHRNA5, CHRNA3, CHRNB4, STARD5, TMC3, CFAP161, SAXO2, MEX3B, RCN2, LINC00597, TSPAN3, HMG20A, SEMA7A, UBL7, UBL7-DT, KLF4, SIN3A, OR13D1, LOC286367, OR13C9, OR13C4, OR13F1, PPP3R2, RNF20,
OR13C3, OR13C8, IDH3A, DNAJA4, SKIC8, LOC645752, CRABP1, HYKK, LOC91450, TBC1D2B, PSMA4, LRRC37A5P, GNG10, UGCG, MIR4668, SHOC1, SUSD1, ALOX15, OR2K2, ILF3, ZNF69, ZNF700, SENP8, PKM, MIR629,
TLE3, SFXN4, SOX9, HEXA-AS1, HEXA, ADPGK, NPTN, LMAN1L, ULK3, CPLX3, MIR4513, CSK, SCAMP2, TMEM202, LOXL1, SCAMP5, TYRO3P, NRG4, ETFA, DGKE, NOG, C17orf67, TEX14, LRRC49, RAD23B,
SMC2, SEC61G, BCL2A1, ST20-AS1, ZFAND6, ST20, COG1, SSTR2, VCF1, CPSF4L, PGAP4, CDC42EP4, RASGRF1, MIR184, ANKRD34C, TINCR, MTNAP1, MIR549A, CPEB1, EFL1, LINGO1, LOC253044, IL16, VSTM2A-OT1, VSTM2A,
IREB2, LAG3, PTMS, ING4, PIANP, ACRBP, CD4, NOP2, LPAR5, CHD4, SCARNA11, MLF2, PEG10, SGCE, MINAR1, TLNRD1, MESD, MIR4514, NIPSNAP3A, NIPSNAP3B, TMEFF1, CAVIN4, MSANTD3-TMEFF1, TAL2, TMEM38B,
FKTN, FSD1L, SLC44A1, ACSBG1, SH2D7, POLE3, ALAD, HDHD3, SLC46A2, BSPRY, C9orf43, FRRS1L, ACTL7B, ACTL7A, MIR32, TMEM245, ABITRAM, TXN, TXNDC8, FOXD4L5, LINC00583, SLC31A2, PAQR5, FKBP15, PRPF4,
RNF183, CDC26, YPEL2, STH, LINC00593, CT62, TEX10, NEO1, CYP1A2, LOC728554, LAMC2, CCDC33, OR4D1, OR4D2, MSX2P1, LPO, SUPT4H1, TSPOAP1-AS1, MIR142, MIR4736, HSF5, DYNLL2, VEZF1, SRSF1, CUEDC1,
MRPS23, PARP6, TRIM37, TMED3, CELF6, PDE6C, FAM225A, BAAT, ZNF189, MRPL50, ALDOB, CTSH, MORF4L1, CEMIP, ADAMTS7, LINC00927, ABHD17C, COL15A1, ADAMTS7P1, GOLGA6L10, ASNS, MGC72080, NMB, LINC00933, WDR73,
SEC11A, ZSCAN2, SCAND2P, ALPK3, UBE2Q2P1, C15orf40, RAMAC, LOC283692, LOC338963, AP3B2, WHAMM, FSD2, SCARNA15, DLX5, PDK4, SEM1, MIR591, PON2, ASB4, DLX6, DLX6-AS1, SDHAF3, BNC1, TM6SF1, HDGFL3,
ZNF384, GNB3, GPR162, P3H3, CDCA3, USP5, SLC35D2, CCDC180, ZNF782, LOC100132781, ZNF510, LOC441455, HABP4, PRXL2C, ZNF367, TRIM33, PPY, CD300LG, MPP2, ITGA2B, FAM215A, MPP3, TMEM101, NAGS, SOST,
DUSP3, CFAP97D1, DHX8, ETV4, MSANTD3, STX17-AS1, MIR3074, MIR24-1, MIR27B, MIR23B, MIR2278, GRIN3A, RGS3, WDR31, ECPAS, FBP1, FBP2, MIRLET7F1, MIRLET7A1, MIRLET7D, SLC71A2, LINC02603, NUTM2F, MIR4291, BARX1,
PTPDC1, NINJ1, FAM120AOS, CTNNAL1, ELP1, MIR4515, ZFP37, SLC31A1, OCM2, MAPT-IT1, AGBL1-AS1, ZNF14, EPX, MKS1, MPO, RNF43, TSPOAP1, ANKFN1, FOXE1, ANP32B, HEMGN, TRMO, XPA, NCBP1, NANS,
TRIM14, GPC2, EPO, PVRIG, GNB2, GIGYF1, POP7, PILRA, PILRB, TRAPPC14, GAL3ST4, CASTOR3P, STAG3, MIR4658, LAMTOR4, SPDYE3, SPACDR, MEPCE, PPP1R35, TSC22D4, NYAP1, ZCWPW1, PMS2P1, TFR2, PCOLCE,
MOSPD3, ACTL6B, UFSP1, SRRT, TRIP6, EPHB4, SLC12A9, UACA, MTHFS, ST20-MTHFS, FAH, PTPN3, NBR2, PLOD3, FIS1, ZNHIT1, MOGAT3, CLDN15, VGF, AP1S1, NAT16, SERPINE1, ACHE, MIR4653, NBR1,
CCDC200, TMEM106A, MUC12, TRIM56, FOXD4L3, MUC17, ZNG1E, HNRNPK, QNG1, MIR7-1, SLC28A3, ALG2, SEC61B, SNORA84, ANKRD19P, MIR3651, LOC100128361, BICD2, LINC00475, NOL8, FGD3, OGN, SH2B2, MIR4285, LOC100289561,
SPDYE6, LOC283693, MYH16, TMEM225B, ZSCAN25, TMEM130, MIR3609, ZNF655, ZKSCAN5, ZNF394, ZBED8L, ARPC1B, PDAP1, PTCD1, BUD31, BRI3, PSTPIP1, OMD, PON3, STX17, LOC100506136, SMURF1, ARIH1, HDAC5, G6PC3,
LSM12, G6PC1, AARSD1, RND2, PTGES3L-AARSD1, VAT1, RPL27, IFI35, PTGES3L, ATP5MF, CPSF4, ATP5MF-PTCD1, PPP1R9A, BAIAP2L1, SUGT1P4-STRA6LP-CCDC180, LOC100499484, GAS2L1P2, CTSV, ERP44, HSD17B3, LOC158434, COPS7A, PDE8A, CDC14B, UBTF,
PYY, MIR2117, GRN, GPATCH8, TMUB2, SLC25A39, RUNDC3A, ATXN7L3, FAM171A2, MEOX1, HROB, ASB16-AS1, ASB16, ARL4D, LOC100128076, FANCC, ARMC10, INIP, NAPEPLD, RPL19P12, MUSK, LOC100132077, ZNF169, FAM120A2P, SUSD3,
SAP25, LRCH4, PCOLCE-AS1, FBXO24, KLHL25, MIR1276, NR4A3, LINC00511, IPPK, CALCB, CALCA, COPB1, CYP2R1, TDRD7, PDE3B, PTH, TMOD1, MIR548AP, SPATA31D5P, SPATA31D4, UBQLN1, IDNK, FAM225B, NPTX2, TUT7,
ISCA1, GAS1, LOC100506834, TAC1, LOC646938, DNM1P41, GOLGA6L5P, SPATA31D3, SPATA31D1, CYP3A7-CYP3A51P, CYP3A5, CYP3A7, PON1, EFL1P1, MIPEPP3, LINC01004, LHFPL3-AS1, LHFPL3-AS2, KMT2E-AS1, ZNF789, RMI1, GKAP1, IGFBP4, GJD3, ANKS6,
GALNT12, NR1D1, RARA, CDC6, ASPN, ARPC1A, KPNA7, KMT2E, CNTD1, VPS25, WNK4, LINC00671, COA3, AOC2, BECN1, RAMP2-AS1, AOC3, AOC4P, RAMP2, PSME3, KIF27, TECPR1, EFCAB10, RINT1, RUNDC1,
MIR5692C2, CYP3A43, CYP3A4, TRRAP, HSD17B1, NAGLU, CNTNAP1, PLEKHH3, CCR10, TUBG2, SLC71A3P, PSMC3IP, COASY, MLX, TUBG1, PSMC2, EZH1, SLC26A5, PMPCB, DNAJC2, LINC00092, KRT38, LOC100505782, KRT31, KRT37,
KRT34, KRTAP17-1, KRTAP16-1, ORAI2, LOC100630923, PRKRIP1, AGFG2, LRRC17, SLC4A1, ADM, MTRNR2L8, MIR4485, BTBD10, PTGR1, ZNF483, SNX30, NFIA, FAM120A, WNK2, PHF2, GADD45G, LOC286238, MIR4289, S1PR3, EIF1,
GAST, HAP1, KRT32, KRT35, KRT19, KRT15, KRT13, KRT36, KRT17, KRT42P, FKBP10, KRT16, JUP, P3H4, KRT14, KRT9, NT5C3B, ODAD4, KLHL10, NKIRAS2, DNAJC7, CNP, KLHL11, ZNF385C, MIR4290,
CKS2, MIR3153, PEAK1, MAPT-AS1, C11orf58, PIK3C2A, BHLHA15, MYL10, RASSF10, INVS, LINC01501, TSTD2, TGFBR1, SH3GL3, HSDL2, NAA35, KRTAP4-9, KRTAP4-1, KRTAP4-3, KRTAP4-2, KRTAP4-5, KRTAP4-4, KRTAP4-6, KRT39, KRT23,
KRT20, KRTAP3-2, KRTAP3-3, KRTAP3-1, KRT40, KRTAP1-5, KRTAP9-2, KRTAP9-9, KRTAP9-4, LOC494127, LINC02872, PML, SLC25A13, TLE1, TBC1D2, CDK20, CTSLP8, SPATA31E1, LOC392364, RAPGEFL1, WIPF2, LAMB1, DLD, CBLL1, SLC26A4-AS1,
CTSL, DUS4L, KRT222, SMARCE1, KRT10, KRT28, KRT26, KRT27, KRT25, KRT10-AS1, PRKAR2B, TNS4, HBP1, DPH1, OVCA2, TOP2A, MIR212, MIR132, THRA, ZNF484, LRRC37A, HIC1, GHDC, CLUH, KANSL1-AS1,
SPATA31C2, LOC286370, KCNC1, TPH1, USH1C, MYOD1, DNAJB9, THAP5, PNPLA8, SRPK2, ATXN7L1, FBXL13, PLPPR1, CCDC71L, OR7E14P, PIK3CG, PSMA1, MIR5010, RETREG3, OR1G1, LOC158435, OR1A2, KRT33A, OR1D2, OR1A1,
OR3A1, OR3A2, NFIL3, LOC100129316, SPTLC1, SNORD91B, SNORD91A, TSR1, SRR, MNT, LYVE1, RNF141, ZBED5, SNORD97, EIF4G2, ZBED5-AS1, SERPINF2, MRGPRX2, DNAJC25, DNAJC25-GNG10, MIR22HG, TLCD2, WDR81, MIR22, LINC00974,
HCRT, KCNH4, HSPB9, KAT2A, RAB5C, ACLY, DHX58, LPAR1, LRCH2, SECISBP2, MAPT, SNORA3A, RPL27A, SNORA3B, TRIM66, WEE1, TMEM9B, SCUBE2, KRT8P41, NRIP3, MIR5691, C11orf16, AKIP1, ASCL3, NUCB2,
NCR3LG1, RRAS2, ORC5, LINC00958, PARVA, KRTAP4-7, CYLC2, CIB2, RASEF, ZNF143, LOC644656, GOLM1, KRTAP9-1, KRTAP4-8, KRTAP4-12, KRTAP1-3, KRTAP9-8, METTL16, RIC3, MIR4299, HTATIP2, CTSL3P, PRMT3, DBX1, ROR2,
MIR4486, MIR4694, LOC100126784, NAV2-AS5, SNORA23, NEB, IPO7, LOC729911, CASC3, MSL1, CCR7, MIR4670, BCAP29, AUH, PAFAH1B1, STAT5B, MIR1253, OR1E2, RASGRP3, OR1E1, OR3A3, ASPA, SPATA22, RPS13, SLC26A4,
LOC389765, GPR22, TRPV3, CAVIN1, STAT3, ATP6V0A1, RPA1, OR1D4, BHLHA9, TRARG1, MIR3910-1, MIR3910-2, LINC00910, AOPEP, CSNK2A3, CTR9, KRT24, CYB5R2, OR10A6, NLRP10, ZNF521, ANO5, ZDHHC13, NXNL2, SCARF1,
PRPF8, RILP, CDHR3, MYO1C, SLC17A6, PITPNA-AS1, INPP5K, GOLGA6L1, BTBD1, OR10A2, OR10A4, OR2D2, OR2D3, RBMXL2, ZNF214, NLRP14, BMAL1, OR5P3, DIRAS2, PTBP3, LOC440173, SLC26A3, KRTAP4-11, ARHGAP22, P2RX5,
P2RX5-TAX1BP3, EMC6, TAX1BP3, ECM2, HASPIN, ZNF883, DPY19L2P2, SHPK, RTN4RL1, CENPP, MYBBP1A, GGT6, SPNS2, PIMREG, AIPL1, ATP2A3, P2RX1, COG5, CAMKK1, STAT5A, SYPL1, OR3A4P, SERPINF1, OR13C5, OR13C2,
IRAG1-AS1, EIF3F, OVCH2, OR10A3, LOC441454, AMPD3, KIAA1958, ABCA1, UNQ6494, SLC43A2, SHC3, CRK, OR1D5, DENND5A, OR6A2, OR2AG1, OR10A5, LAMB4, STK33, SOX6, ALOX15P1, C17orf100, MIR4520-1, MIR4520-2, SLC13A5,
VMO1, PSMB6, PLD2, C17orf107, GLTPD2, MINK1, CHRNE, TM4SF5, ENO3, INCA1, CAMTA2, GP1BA, PFN1, RNF167, SLC25A11, SPAG7, SLC52A1, KIF1C, DKK3, TLE4, E2F8, CORO2A, ERCC6L2-AS1, DYNC1I1, MAB21L3,
SERGEF, USP47, ZNF594, USP6, ERCC6L2, ZNF232, MIR320B1, ATP1A1, ATP1A1-AS1, RPAIN, MIS12, DERL2, LOC728392, C1QBP, MIR5090, KIAA0753, MIR4467, ALKBH4, LRWD1, POLR2J, USP14, THOC1, SMYD4, TXNDC17, RABEP1,
MED31, ARL17B, SPON1, SGSM2, LOC100507346, CSRP3, SEMA4D, SPIN1, NDC80, TMEM266, OR2AG2, VPS13A-AS1, CEP78, FOXB2, MIR548AU, LINC00470, ADCYAP1, TYMS, CLUL1, TYMSOS, MRM3, CETN1, ZMYND15, MED11, CXCL16,
ARRB2, RFK, RPSAP9, PCA3, YWHAE, FAR1, C9orf153, NTRK2, KRTAP9-3, TUB, SMG6, NAV2-AS4, ZNF592, SLC28A1, CTNS, WDR64, NHLH2, SLC22A15, PITPNM3, CD2, CD58, NCBP3, BTNL8, KRT33B, XAF1,
NAMPT, TRIM45, MIR942, TTF2, SVEP1, SMCHD1, METTL4, C9orf152, CBX3P2, MAN1A2, PSAT1, VTCN1, C9orf40, CARNMT1, DBIL5P, GEMIN4, TLCD3A, YES1, KRTAP1-1, PELP1, BTNL3, PLEKHA7, BACC1, BCL6B, MIR497,
RNASEK, MIR195, SLC16A11, SLC16A13, ALOX12, LOC100506713, RNASEK-C17orf49, MIR497HG, CLEC10A, GLOD4, ASGR2, PLSCR3, ACADVL, MIR324, ELP5, PHF23, DVL2, CTDNEP1, GABARAP, CLDN7, SLC2A4, ASGR1, YBX2, NLGN2, TMEM256-PLSCR3,
TMEM256, AGTPBP1, LIAT1, LINC00526, VANGL1, LOC729506, ARNT2, EPB41L4B, RNF222, RPL26, SLC25A35, ARHGEF15, RANGRF, LOC100128288, KRABD2, MYL12B, NUP88, VPS13A, DLGAP1-AS1, FBXO39, TNK1, GPS2, EIF5A, NEURL4, ACAP1,
WSCD1, ALOX12P2, INSC, TNFSF13, TNFSF12, TNFSF12-TNFSF13, SLC35G6, POLR2A, FAM86B3P, TRPM6, SPDYE4, CCDC42, RFLNB, DLG4, VAMP2, BORCS6, MIR4521, TMEM107, CNTROB, CHRNB1, MYO9A, TMEM95, SPEM2, SPEM1, TMEM102,
FGF11, MFSD6L, ISL2, ROCK1P1, ZBTB4, SCIMP, TRAPPC1, KCNAB3, SCARNA21, CHD3, LOC284023, MYL12A, UBE2Q2P2, ZFAND5, FLJ20518, ALDH1A1, SLC6A5, NDEL1, DLGAP1-AS3, TMEM88, KDM6B, NAA38, CYB5D1, AKAIN1, LOC727896,
LPIN2, CASQ2, RPL29P2, IARS1, MIR3976, TMEM200C, SMTNL2, CYB5D2, GABBR2, ZNF462, NLRP1, BRCA1, TGIF1, PTGFRN, ZFP3, ZBTB14, MYO19, PPFIBP2, GDA, TEKT1, OLFML1, EFNB3, LINC00667, ANKFY1, NMRK1,
RORB, PITPNA, GNAQ, PALM2AKAP2, PLCE1, PER1, AURKB, HES7, ALOX12B, MIR4314, ZNF215, CUX1, KCTD11, PIK3R5, GUCY2D, ALOXE3, PTAR1, MYH10, CFAP95-DT, PIK3R6, MAMDC2-AS1, LOC100130950, PFAS, MYOM1, UBE2G1,
MIR204, DLGAP1-AS5, AKAP13, SMC5-DT, LOC286359, TIMM22, SYT9, LOC646762, EPB41L3, IRAG1, C9orf57, CARD19, MAGOH2P, SCO1, ADPRM, MYH3, WRAP53, SNORD10, SNORA67, SNORA48, EIF4A1, SENP3-EIF4A1, SENP3, KCNJ11, TMEM41B,
CFAP52, LINC00324, CTC1, ALOX15B, KLF7, KANSL1, DOC2B, ZZEF1, ACOT12, ABCC8, ESR1, SMC5, KLF9, EMILIN2, MYH1, DENND2B, TMEM220, CD101, CEMIP2, LOC284009, MPDU1, CD68, MIR3183, PIRT, TMEM238L,
KRTAP2-4, PGM5-AS1, HSF2BP, GLP2R, PTCH1, ABHD17B, TRPV1, ANXA1, TBCK, MGC12916, CDRT15, MICAL2, FRMD3, MYH4, DHX33, PJA2, C9orf85, KRTAP2-3, PABIR1, GNA14, OSTF1, PRKACG, PRUNE2, IFT22, TMEM252,
CFAP95, ENTREP1, BANCR, ENOSF1, LINC00673, LHFPL3, SOX15, MIR2681, PGM5, MYH13, KRTAP2-2, CDRT15P1, DNAH2, MYH2, COX10, IPO5, TEAD1, SERPINB10, MIR4731, MIR4705, DHRS7C, RCVRN, RELN, FAM185A, COX10-DT,
HS3ST3B1, PCCA-AS1, CDRT7, SPNS3, BIVM-ERCC5, ERCC5, MIR548AS, FGF14-AS2, METTL21C, TEX30, STX8, ITGAE, LRTM3, MYH8, CDRT4, TMTC4, KRTAP2-1, SAT2, METTL21EP, MIR4306, NRCAM, PRECSIT, ANKRD10, VPS53, PMP22,
RAP1GAP2, FGF14-IT1, TPP2, TJP2, USP43, BIVM, POGLUT2, MIR3976HG, AGBL1, TEKT3, TVP23C, FKSG29, MIR623, RNF113B, FXR2, SHBG, TEX29, ZIC5, ZIC2, OR5E1P, LOC283299, SLC10A2, GCNT1, UBAC2-AS1, MED26,
MIR3170, TUBGCP3, ATP1B2, SOX1, RIMBP2, NTN1, SLC15A1, TM9SF2, TRPM3, FXN, SBF2, SPACA7, GPR183, GPR18, MCF2L-AS1, OR8U8, GALNT18, DCT, ZNF18, MIR744, LINC00460, F10, F7, GGACT, UBAC2,
ING1, DNAH9, LIG4, IRS2, MYO16-AS1, LMTK2, ATP11AUN, TGDS, STK24, DAPK1, TMC1, ARGLU1-DT, PROZ, NAXD, LAMP1, CUL4A, ADPRHL1, LOC653486, LOC100506388, TNFSF13B, OR52N1, PCID2, OR52N5, ITGBL1, DOCK9,
MIR18A, MIR92A1, MIR17, MIR20A, MIR19A, MIR17HG, MIR19B1, RAP2A, ABHD13, LOC339166, SOX21, GPR180, GPC6-AS2, ACOD1, SPRY2, ZAN, LINC00443, EFNB2, ARGLU1, HS3ST3A1, GRTP1, CARS2, COL4A2-AS1, TVP23C-CDRT4, DNAJC3,
LINC00552, NDFIP2-AS1, MYCBP2-AS1, LINC00379, LINC00410, DCUN1D2, PCCA, POU4F1, RBM26, RBM26-AS1, OXGR1, GPC5-AS1, FBXL3, LINC00359, BTF3P11, SWINGN, SYK, ICA1
